Two pore domain potassium channel
Homo sapiens, Harmonizome dataset InterPro Predicted Protein Domain Annotations

Link: https://www.ebi.ac.uk/interpro/entry/IPR003280
Set type: protein domain
Association: protein-protein domain associations by sequence similarity to domain signatures
Measurement: association by computational motif search

Genes (15):
- KCNK1 (potassium two pore domain channel subfamily K member 1)
- KCNK5 (potassium two pore domain channel subfamily K member 5)
- KCNK13 (potassium two pore domain channel subfamily K member 13)
- KCNK17 (potassium two pore domain channel subfamily K member 17)
- KCNK9 (potassium two pore domain channel subfamily K member 9)
- KCNK2 (potassium two pore domain channel subfamily K member 2)
- KCNK16 (potassium two pore domain channel subfamily K member 16)
- KCNK3 (potassium two pore domain channel subfamily K member 3)
- KCNK10 (potassium two pore domain channel subfamily K member 10)
- KCNK15 (potassium two pore domain channel subfamily K member 15)
- KCNK7 (potassium two pore domain channel subfamily K member 7)
- KCNK4 (potassium two pore domain channel subfamily K member 4)
- KCNK12 (potassium two pore domain channel subfamily K member 12)
- KCNK6 (potassium two pore domain channel subfamily K member 6)
- KCNK18 (potassium two pore domain channel subfamily K member 18)
